Gene set: COX6A2
Species: Homo sapiens
Database: Harmonizome dataset Pathway Commons Protein-Protein Interactions
Description: cytochrome c oxidase subunit VIa polypeptide 2. Cytochrome c oxidase (COX), the terminal enzyme of the mitochondrial respiratory chain, catalyzes the electron transfer from reduced cytochrome c to oxygen. It is a heteromeric complex consisting of 3 catalytic subunits encoded by mitochondrial genes and multiple structural subunits encoded by nuclear genes. The mitochondrially-encoded subunits function in electron transfer, and the nuclear-encoded subunits may be involved in the regulation and assembly of the complex. This nuclear gene encodes polypeptide 2 (heart/muscle isoform) of subunit VIa, and polypeptide 2 is present only in striated muscles. Polypeptide 1 (liver isoform) of subunit VIa is encoded by a different gene, and is found in all non-muscle tissues. These two polypeptides share 66% amino acid sequence identity. [provided by RefSeq, Jul 2008] (NCBI Entrez Gene Database, 1339)
Link: http://www.ncbi.nlm.nih.gov/gene/1339
Set type: interacting protein
Association: protein-protein associations from low-throughput or high-throughput protein-protein interaction data
Measurement: association by data aggregation

Genes (17):
APP, COA1, COA3, COL6A2, COX14, COX4I1, COX5A, COX6C, MRPL12, NDUFA9, NDUFB8, NRF1, POT1, SNX21, SURF1, TIMM21, UQCRFS1
